# DNA-7-methylguanine glycosylase activity

Organism: Pseudomonas aeruginosa PAO1
Source: Gene Ontology annotations
Aspect: molecular function
Evidence codes: IBA biological aspect of ancestor

Catalysis of the reaction: DNA containing 7-methylguanine + H2O = DNA with abasic site + 7-methylguanine. This reaction is the hydrolysis of DNA by cleavage of the N-C1' glycosidic bond between the damaged DNA 7-methylguanine and the deoxyribose sugar to remove the 7-methylguanine, leaving an abasic site.

Genes annotated directly (1):
- alkA (DNA-3-methyladenine glycosidase II): enables, IBA

Identifier: GO:0043916
Parent terms: is a alkylbase DNA N-glycosylase activity
